# membrane (part 2 of 2)

Organism: Danio rerio
Source: Gene Ontology annotations
Aspect: cellular component
Further genes annotated only to more specific terms: 2207
Evidence codes: EXP inferred from experiment; IBA biological aspect of ancestor; IC inferred by curator; IDA direct assay; IEA electronic annotation; ISS sequence or structural similarity; NAS non-traceable author statement; TAS traceable author statement

A lipid bilayer along with all the proteins and protein complexes embedded in it and attached to it.

Genes annotated directly: located in, IEA, continued:
kcnk9, erg28, pigg, slitrk1, olfcx2, syt5a, gabbr1a, slc24a6a, pigp, si:ch73-160i9.2, cldn35, kcnn3, tmem182b, flrt1a, f2rl1.2, slc16a6a, rhol, slc39a1, lrp1bb, fut9b.1, gpr85, mtnr1ba, ap2a1, adra2da, sytl2a,
slc2a11a, abcc3, nilt79, slc26a6l2, man1a2, shisa6b, ugt5b2, abcb11a, si:dkey-165a24.9, faah2b, zgc:153039, pet100, ltb4r2b, cyp2aa6, zgc:101744, hacd1, tram1, cd9b, lim2.4, il4r.2, gpr34a, wu:fb13g09, stx16, pcdh2a34, flot1a,
slco1f1, rab27b, best2, slc24a2b, hcn5, ntsr1, oxtra, slc25a22a, si:ch211-39i22.1, kcnmb3, lmtk3, slc35d1b, pacsin1b, cyp1c2, ugt5b6, fat1b, parlb, ptprfb, ugt5a3, sft2d3, rap2ab, paqr7b, slc4a8, opn1sw2, slc25a29,
magixb, crim1, unc5a, ptger4b, cxcr3.3, loxl3a, best1, iyd, stx7l, taar12g, tmprss4a, atrnl1b, si:dkey-7j14.5, galr1a, cacng7b, prph2la, ugt5a4, si:dkey-7j14.6, rnf150b, b3gnt2b, ltc4s, ank3b, plpp3, spred3, adam12a,
marveld2a, kcnj3a, ccr6a, fer1l4, uts2r1, cdh12b, podxl2, b3gnt2a, plekho1a, rtn3, gpr155b, xkr7b, ngfra, ddr1, adam15, tcta, osbp, stx1a, trpm4b.1, myh7bb, dla, slc2a13a, fpr1, abca12, gpr183b,
cdhr5-rs, slc5a12, or90h4, fut9b.2, kcnh1b, cdhr5b, lmbrd2a, cntnap5l, olfcg6, stx8, pex5la, olfcv1, gabrz, cxcr5, si:ch73-91k6.2, myofl, cept1a, ank2a, prom1b, taar14e, unc13a, slc4a10b, apmap, slc38a3b, cacna2d4a,
si:dkey-183c6.7, fdft1, cadm4, cldn7a, slc6a1a, opn1mw3, taar12a, spint1a, slc7a6, slc15a5, sema4aa, fat4, cldn23.1, pcdh1g31, shisa6a, si:ch211-71m22.1, mamdc2a, slc16a5b, tspan14, cfi, drd4a, gpm6aa, htr7b, atp8b5b, tlcd5a,
taar15, si:ch211-264f5.8, nt5e, lrp1ab, gp1bb, slc25a13, pcdh2a9, efna2b, mst1ra, cnih3, rtn4rl1a, arhgef1, atp6v1h, cnga2b, gpr108, p2ry11, si:ch211-209f23.6, il21r.1, syt7a, il1rap, or93a9, vti1a, paqr6, gpr143, ptprsb,
stard8, arhgef12b, spred2a, zgc:112408, kirrel3a, slc26a2, flot1b, sdhda, aqp7, tnfsf13, olfcq4, arfgef2, corin, si:ch211-251b21.1, cacng5a, taar19e, lrrc3ca, gpsm1a, kcnc3b, slc2a3a, smco4, arhgef11, gapvd1, mc5rb, gaa2,
syne1b, dhcr7, cdh26.2, plp2b, tmeff1a, cldn7b, mfsd8, adgrf3b, tspan2b, gpr4, slc15a1b, slc12a2, ttyh3b, ugt2b6, s1pr3b, trpc5b, pkn3, kcnt1a, gbgt1l3, atp9a, tmtc3, ptprdb, frs3, irgf1, stxbp5l,
nilt55, taar19m, gdpd4b, rnf144ab, degs2, irag1, adcyap1r1a, arhgap17b, olfcq2, olfcg3, tmem141, rdh8b, plch2a, hcn2b, slc31a1, gabra5, glp2r, pcdh7b, rpn2, fam234a, or90e2, rab40b, slc2a15a, taar13b, b3gat1a,
opn4.1, abcd4, dcc, cdc50aa, gsg1l2a, ajap1, eva1c, slc25a18, or55a1, gria3a, cnih4, chst12b.6, zmp:0000001267, s1pr3a, doc2b, si, asap1b, slc24a4a, bmpr1ba, si:dkey-211g8.6, lrp10, vegfaa, cldnd, chst12b.4, ft1,
gnrhr3, tenm2b, plcb3, trpm4a, rpz, kcnk3a, abcc13, adgra1a, si:dkeyp-120h9.1, wu:fb63a08, gpr37l1a, ptprz1b, slc38a12, rph3ab, mhc2d8.35a1, acvr1l, plxdc2a, cd82a, ext1c, eva1aa, cdh19, cd40lg, cacna1ia, ugt2a5, esama,
slc37a4bl, pln2, si:ch211-232m10.6, scarb2b, grik5, celsr1b, cd44a, cd7al, ugt1a6, gpr155a, vamp5, si:dkey-15b23.3, paqr5a, cldnj, ptpro, zgc:77158, adgra3, selenoi, slc35e3, si:dkey-9i23.8, nrxn3b, lrrc8da, palm1b, or92a3, yipf6,
dnajc5b, adgre13, itga6l, pcdh1g12, cldn5b, gprc5bb, cnih2, kcnc1b, xylt2, nilt13, baiap2b, aqp11, htr7c, calcrlb, htr2aa, ncam1b, tmtopsb, si:busm1-71b9.3, scn12aa, si:ch211-266g18.10, rom1a, zgc:153675, svopa, cadm3, gpr26,
itgae.2, gosr1, pcdh7a, si:dkey-163m14.2, slmapa, dnm3a, stoml3b, akap12a, mfsd2al1, tgfbr2l, tmem161a, si:ch211-186j3.6, ugt2b1, gpa33a, nalf1b, pla2g4f.1, zgc:55558, si:ch73-40a2.1, dock1, loxl2b, tmem9, tnfsf14b, lrrc4ba, ginm1, or41a2,
or137-9, pstpip2, tmem254, dcst1, fxyd5, b3gnt2l, rhbdd2, rxfp3.3a2, si:ch1073-59l16.1, adra1ba, adorb1a, ifi27.3, bpnt2, c1galt1c1, gpr174, cyp2k18, serac1, epcam, slc38a8b, adgre5a, kcnt1b, atp11a, zgc:92275, gcgra, pofut4,
slco5a1a, gabra6b, prrt4b, si:ch211-255i20.3, npc1l1, cdh24a, lrfn4a, stt3b, kcnt2a, ms4a17a.17, oprk1, mtnr1c, il23r, slc12a4, pdgfd, vipr1b, kidins220a, cd93, fgfr1b, gba2, fxyd7, oprm1, kcnk4a, hdr, mlc1,
gxylt1a, slc7a3a, si:ch73-193i22.1, npnta, gga3a, pomt2, si:ch211-254p10.2, trpc7b, hcst, tnfb, prkd1, sema4d, ptprq, si:cabz01074944.1, htr2cl2, slc39a4, stard15, cntnap2a, olfcg7, rhbdd3, or113-4, st14, mhc2d8.45b1, or55c1, ccr12a,
stx12l, ntrk2a, aqp10b, nilt63, tmtc1, frrs1b, tgfbr2b, olfcg4, stx10, chrm2b, cltcb, unc5da, gipr, cers2b, tmco4, trpm7, cmklrl2, hcnl1, scarf2, gpr171, rnf19a, chrne, grm5a, eps15, f2r2.1,
atp6ap1a, tmem184ba, nmur1b, mhc2d8.46a, atp1a3a, ms4a17a.7, olfcg8, tmem14ca, napbb, kcnj14, slitrk5b, nalf2, tmc5, gpr37l1b, icam3, stx19, si:ch73-160i9.3, mcamb, lpcat4, olfcq16, trpc7a, colec12, si:dkey-56i24.1, cntnap5b, neo1a,
nmbr, fxyd3, slc28a1, rtn1b, adra2a, si:dkey-220k22.3, grin2cb, slc7a3b, ggt5b, slc4a5a, slco1e1, atp1b4, or42d1, nilt3, slc30a5, b3gnt9, cacna1aa, si:ch211-222f23.6, gpr151, pcdh20, tmem179ba, grin1a, susd4, slc4a11, csmd3b,
slc7a14a, kcnk15, csmd2, mslnb, slc19a1, tmem229b, slc19a3b, jph1a, surf4, ptger2b, lysmd4, p2rx3b, htr4, cdh10b, chrm5b, cacfd1, vps26b, olfcg1, sppl2b, mfsd6a, mmp16a, atp13a3, mdga1, slc6a6a, abcc6b.2,
manbal, ghitm, tmem19, slc5a5, si:ch1073-429i10.1, kcnq1.1, gpr17, il2rb, hacd4, crhr1, ptk7b, cacna1fa, rnasekb, b3galt1a, glg1a, ryr2a, pcdh2a26, tspan4a, arhgef12a, slitrk3a, adam19b, taar10b, gria2b, loxl4, crlf2,
acvrl1, nnt, sema5a, vipr1a, taar19q, olfcq20, itga2.2, emp2, sstr2a, ddr2b, ndrg4, sdr42e1, gdpd2, tmem269, ano1a, ubiad1, shisal1a, chrnb5a, gabra2b, tmem41aa, ghrhrb, cyb5r2, ptpn4a, fgfr3, tlr4bb,
chrna11, gabrd, taar20v, ace2, tmed5, tpcn1, mt-co3, grin2ba, ryk, calhm3, reep2, clcn2b, lrfn1, cdh8, syt6a, slc10a4, marveld2b, si:dkey-237h12.3, spry4, celsr3, yme1l1a, trhr2, fam49al, cd38, kcnj19a,
il11ra, slc39a11, pmp22a, notch1b, adra1d, baiap2a, adra1ab, tspan9b, piezo1, ap2m1a, htr1fb, adora1a, atp8b3, tspan36, or94a1, tspan33a, slc35f3b, ncam3, lrit2, arfrp1, crfa4, slc45a1, shisa8b, st7, stab2,
gnpat2, lrrc3b, crhr2, gpr84, xkr8.2, gpr18, kcnj1a.3, si:rp71-77l1.2, ggt1l2.1, tmem255a, taar14f, zmp:0000001132, si:ch211-231m23.4, slc16a3a, mpv17, olfcq3, cdh5, taar19r, amigo3, or42a9, ksr2, clcn5b, gpr180, cyp2aa4, chst14,
nsmfb, ms4a17c.1, cysltr2a, lgals3bp.1, slc71a2b, slc41a3, adam17b, kcnj19b, snap91a, ttyh2, csmd3a, tmem107, smim19, jak3, chrna3, robo2, tpra1, abca4b, tmem63c, kcnab1b, ugt1a1, kcnh3, si:cabz01074946.1, nphs1, neo1b,
adgrg11, pcdh2a36, cldn2, caly, cdc42l2, ptgir, c1galt1a, dlk1, kcnq2a, mpp7a, si:ch1073-391i24.1, olfcs1, slc25a44a, phlda3, sqleb, cckbrb, odr4, slc9a6a, taar16g, shisal1b, mcama, nipal3, pcdh1g32, fibcd1b, dnaja,
slc2a1b, golm1, slc38a5a, htr1aa, si:ch211-139n6.11, atp2b1b, picalmb, cacng6b, si:dkeyp-23e4.3, olfcg12, si:ch211-67e16.3, adgre11, slc35f4, tmem248, slc45a4a, cacng7a, dock2, hsd17b3, grik1a, chrm1a, glrba, dnajc25, lhfpl4b, si:ch211-269k10.4, rprmb,
loxl3b, si:ch211-79k12.1, si:ch73-170d6.4, ly75, gabrb3, elovl2, phlda2, si:dkey-22o22.2, chst12b.5, efnb2a, aqp4, kcnd3, ryr3, grpr, plekho1b, si:ch211-113g11.6, itga8, syne2b, sstr1b, plcd4a, fam171b, slc12a5b, kdelr3, grm1b, aplp2,
si:ch211-222e20.4, rnf150a, tmem237a, si:ch211-165d12.4, doc2g, syt1a, cd8b, si:dkey-9i23.16, npr1a, gpr139, emp1b, rap2aa, shisa7b, gabra1, b3gnt3.1, pcloa, taar20r, kcnj10b, gxylt1b, fut9b.5, cyp2x7, si:dkey-96n2.3, mims1b, lgals3bp.3, adgre10,
adgre15, rph3aa, cyp2k20, si:dkey-211g8.9, sema4bb, susd2, plcd3b, ephb3b, or40a1, slc18a3b, kcnj16a, adgrg1, grik6, epgn, stum, ca16b, abca5, si:ch1073-83n3.2, tnfrsf19, p2ry2.1, cept1b, xcr1b.1, gpr78a, il6r, gdpd3b,
entpd2b, tlr20f, si:ch211-71m22.3, tmem176l.3a, tyk2, abcg4a, tlcd3bb, frs2a, pcdh1g27, egfl6, olfck2, gabrg3, slitrk2, si:ch73-139j3.4, sdc4, ms4a17a.3, atp2b1a, mt-co1, pdgfaa, clrn3, smim5, sema4e, trpm2, slc7a9, mpz,
cacna2d3a, slc26a10, si:dkey-42l23.7, cyp2aa11, ano7, palmdb, gpr65, tjap1, rtn2a, cox15, adipor2, fzd3b, elovl6, cyb561, ggt1l2.2, fut8a, taar19o, ssr2, pnpla7b, pals2b, mpzl2b, slc25a36b, si:dkey-37g12.1, phlpp1, si:ch211-284o19.8,
clmpb, abtb3b, atp8b5a, pcdh1g26, phtf1, ormdl3, slc24a3, mhc2dhb, itga4, pigm, si:ch211-137j23.9, ntrk2b, rnf130, tapbp.1, mfsd2b, ostc, slc25a17, or30bw1, gpr158a, kcnma1b, cdh7a, lrp3, plxnb2a.3, si:ch211-11k18.4, zmp:0000000951,
sec61a1b, hsd11b2, plcb1l, calhm2.2, mmp24, nnt2, spast, gramd1a, tenm2a, picalma, si:ch73-167i17.6, kcnh2b, piezo2b, tspan37, pla2r1, abcb6b, acbd5a, si:ch211-106k21.5, cadm2b, or55a2, kcnq5a, cacna1da, taar14d, dsg2.1, abcc4,
gpx8, agtr1a, tmem41ab, lhfpl3, acer3, layna, slc29a3, mhc2d8.35b2, mxra8b, stx2a, slc19a2, kcnh7b, erbb3a, svild, inpp5d, cyp27c1, acvr1ba, tmprss3a, adgrl2a, ugt2b5, cdh26.1, cers1, hs6st1b, si:ch211-276i12.4, jag2a,
gabrb2a, tmc4, mmp15a, plxna1a, galr2a, rdh20, mpl, cdh2, lhfpl5a, rims4, brox, zgc:123321, phb2b, pkn2a, taar12e, ccdc32, taar20u, fzd9a, slc6a8, osbp2a, sidt2, elfn1a, b3galt10.2, pth2rb, abcc9,
kcnk2b, rilpl1, cpt1a2b, svila, cacna1c, mchr2b, hcar2, olfcq10, slc20a2, si:ch211-214p13.9, samd8b, arfgef1, sgta, kcnq1.2, plppr3a, cyb561a3b, atp10d, ephb4a, slc19a3a, lpar4, tmem170b, gpr22b, chmp3, cdhr2, cd164l2,
nrp1a, slc6a15, mpzl1l, xkr6a, calhm5.1, tenm1, hck, nalf1a, tmem38a, cax2, si:ch211-269c21.2, slc29a4b, aplnr2, tmem234, tmem205, olfcq12, gucy2g, sema4ga, ctxn3, cacna1bb, sln, olfcb1, adgrf8, itga10, tlr18,
mgat3b, frrs1a, erbb3b, gprc6a, syt2b, si:ch211-197l9.2, zfyve27, synprb, grin2da, pomt1, abcc8b, dnm1a, si:ch211-282j22.3, rnf122, magixa, cacna1hb, tmem196a, yme1l1b, adgra1b, tlr19.1, tmem129, ocln1, ccr8.2, kcnk3b, si:dkey-5g14.1,
pcdh2a4, si:dkey-24p1.7, elmo2, oxgr1a.2, kcnq3, ndufs8b, si:dkey-216e24.9, or91a2, lrp2a, opn7a, tmem54a, smim24, grin2aa, drd7, hs6st3b, cacna1g, syt9a, adgre9, sypa, sgcg, slc6a19a.2, elovl7a, fam162a, ifi27.2, cers6,
cacna2d1a, atp6ap1b, prom1a, paqr3b, pgfa, mgst1.2, scn4ab, si:zfos-741a10.4, si:dkey-77f5.10, atp2b3a, fat3a, cnga3b, myo9aa, ora2, ackr4a, hs6st2, slc3a1, ninj1, aqp8b, cacna1fb, slc12a9, zgc:158689, si:ch211-132g1.6, chl1b, b3galnt2,
ek1, tspan11, spg7, si:dkeyp-122a9.2, slco1f2, vmn2r1, cyp51a1, prlra, tmem123, kcnj10a, avpr2b.1, p2rx5, tapbpl, mc2r, cd151, xcr1b.3, ankrd46b, si:ch211-119o8.4, adcy6b, lifrb, tspan31, otop2, mrasa, adipor1a, mhc2daa,
prkd4, ugt2a4, p2rx8, elmo1, tlr4ba, slc2a9l2, egf, wu:fl23c11, gpr37a, taar20j, si:ch211-213b8.4, slc1a8b, smim8, si:ch1073-220m6.1, lmtk2, rxfp3.3a3, itpr1a, grid1b, slc17a9a, b3glctb, htr2ab, cacng6a, or93a2, wu:fb38h01, taar1b,
tmc2a, slc5a7b, lamp1b, frem2a, slc10a1, sema3b, tmprss15, si:ch211-132g1.3, itga11a, necap2, atrnl1a, npr1b, entpd2a.2, hacd2, kcnj1a.6, ugt5g1, htr3a, prkcg, smim15, scamp5a, aplnra, gabbr2, nlgn3a, tlcd5b, gbgt1l5,
il4r.1, golm2, drd1a, edem3, ft2, irag3b, taar16f, mfsd1l, ddr2a, adam17a, adgre5b.2, si:dkey-162b23.4, rapgef4a, npc1, irgf3, or64g1, drd5a, ghsrb, zgc:113337, si:dkey-34d22.1, ednrba, rims2a, emp3a, clmpa, s1pr5a,
tmem185a, slco3a1b, slc5a8l, pgfb, slc18b1, arfgef3, npy8ar, antxr1b, si:dkey-246e3.4, grik4, sele, rilpl2, p2ry2.3, cltb, vtcn1, bmpr2a, mst1rb, slc7a1a, gga3b, robo1, slc6a16a, epha6, gpr68, kcnj6, dsela,
erbb4a, gdpd4a, faah2a, npffr2a, atp8b2, slitrk4, tmcc1a, il2rgb, atp2c1, olfcx1, slc34a1a, dpy19l3, il17rc, irgq1, zmp:0000000650, gpr132b, cldn31, galr2b, piezo2a, mtnr1ab, akap12b, cldn34a, ano8b, slc12a5a, slc12a1,
lamp3, syngr2b, si:dkey-3k24.8, tmem176l.4, slc2a11b, adgrd1, b3gat1b, epha7, ano1b, si:dkey-190l8.2, si:dkey-251i10.1, ppm1lb, atp2a2a, drd5b, nlgn4xa, hpn, pcdh1g3, or93a5, sh3gl2b, grin3a, paqr3a, fat2, ptpn4b, ksr1b, taar19l,
dnm1b, notch2, begain, plaat1, gabra2a, or93a6, ifi27.7, pcsk7, trhrb, slc7a10b, fam171a2a, slc15a2, lyve1b, sv2bb, slc13a5a, tmed6, lrrn3b, cltcl1, ptprsa, tmem200cb, efna2a, nox5, yipf1, kcnk6, oxgr1a.3,
ephb2a, si:dkey-62k3.6, gpr173, adora1b, slc30a8, taar14b, gal3st1a, slc12a10.1, mctp1a, snx8a, cacng4a, unm_hu7910, cnksr2a, mfsd12a, nox4, rnaseka, gpr39, rnf144aa, sv2a, kcnd2, cd59b, slc23a3, gdpd1, lyve1a, bdkrb1,
acvr1bb, afg3l1, mag, tbc1d9b, cox18, tgfbr3, timm23b, tspan10, si:ch211-117c9.5, adgrb3, chst13, chrna9a, sfxn5b, si:dkey-63b1.1, chrm3a, slc9a2, scn8ab, itfg1, nbeab, sfxn2, cnnm4a, dsg2.2, usta, krtcap3, tas2r203,
tsc2, pofut3, olfcr1, atp6v0e1, im:7160088, slc16a1b, hrh2a, si:dkey-224b4.5, ntrk3b, slc39a8, mfsd8l2, rab38b, olfcx3, npbwr2a, LOC108181225, si:dkey-10f21.4, lmtkb, spcs2, mctp2a, magi1a, clcn1a, zgc:153631, htr5aa, trpc4b, si:ch211-158d24.4,
prf1.3, gabbr1b, taar14g, laptm4a, cox10, si:dkey-42l23.2, peds1a, tmem63bb, cntnap5a, pkhd1l1.2, si:dkey-11o18.5, or63b2, si:ch73-234b20.5, pknox2, mrc1b, slc5a10, taar10d, slc6a22.2, pxmp4, slc25a14, si:ch73-334d15.4, oxtrb, rhbg, col17a1a, irag3a,
hcn1, slco1d1, f2rl1.1, pals2a, ank1a, slc5a7a, lhfpl4a, drd4-rs, fut9b.3, slc22a5, sri, cacna2d2b, mhc2dbb, npdc1b, phb1, taar20o, adgre5b.1, cdh24b, slc26a6.1, aplnrb, cdhr5a, grinab, abcg2c, uts2r4, rab32b,
asap2b, tmem145, shisa2b, olfck3, slc7a5, susd1, atp7b, cyp2aa12, si:ch1073-145m9.1, pign, mpv17l2, nmt1b, kcnh7a, plxnc1, cd9a, rab38c, slc12a3, napba, pkd1b, slc35d2, atp2b3b, atp8b1, tmc2b, or30bx1, b3galt4,
si:ch73-352p4.8, xkr8.1, antxr1a, oclna, adtrp1, slc2a9l1, syt3, rims1a, ccr12b.1, prtgb, lrtm1, ptprua, sec22ba, dlc, kcnj2b, or90d1, chrna1, sec61g, arhgap15, tlcd3ba, ggt1b, taar19a, areg, hs6st1a, tmem229a,
gal3st1b, syne1a, trpm1b, chrm5a, olfcj1, oca2, cntnap1, mpzl3, ms4a17a.4, snapin, fam151a, gpr25, si:ch73-74h11.1, kcnk1b, cd248a, tmtc4, f2r2.2, syt17, pcdh2a1, rims1b, ms4a17a.12, tapt1a, hvcn1, stx12, p2ry1,
calhm1b, kcnn1b, cln8, oprd1a, unc13c, grid2, hhipl1, oxa1l, abcg8, ackr3a, dsg2l, fras1, si:ch211-150o23.3, fam171a1, slc11a2, sfxn4, atp13a1, olfcv3, tmc6a, slc24a2a, ros1, slc24a4b, pdzd8, rab38a, tlr20.2,
syt11b, stx17, scn4aa, dcstamp, loxl2a, dcst2, ccr10, ncln, vps35, prkd3, cacng5b, pde6a, si:ch211-207g17.3, trarg1a, fxyd2, uts2r3, fzd3a, tmem176l.2, kcnh8, xkr5b, spred2b, lmtka, itgb4, vamp3, extl3,
svopl, mfsd12b, chst12a, slc1a8a, blk, fxyd6l, sv2ca, cd68, cacng3b, ptprbl, trhde.2, oatx, cnnm1, ptprfa, si:ch211-120k19.1, lhfpl5b, mpp2b, cngk, sdhc, sema4ab, abcd2, adra2c, cldn10l2, pcdh12, glra3

Genes annotated directly: is active in, IBA | located in, IEA (212):
aadacl4 abcb8 abcb9 abcc12 amigo1 atp2a1l atp2a3 atp6v0b atp6v0ca chic1 clic6 clptm1 clptm1l dgke disp1 disp2 dnajc22 dnajc5ab duoxa gpr107 kcna10a kcna10b kcna1a kcna1b kcna2a
kcna3a kcna3b kcna4 kcna5 kcnb1 kcnb2a kcnb2b kcnf1b kcng2 kcng3 kcng4a kcng4b kcnv1 kcnv2a lhfpl2a lhfpl6 man1b1a man1b1b mfsd6l mfsd8l1 mtmr3 nbeaa nceh1b.2 nipa2 nipal4
or109-6 or21.49 or30bt1 or30bt3 or30bt5 or30bu1 or41a1 or41a3 or42a1 or42a2 or42a4 or42a5 or42a6 or42b1 or42b2 or42d2 or42e2 or42e3 or60a1 or61a1 or61b1 or61c1 or61c2 or61c3 or62a1
or62a2 or62a3 or62b2 or62b3 or62b4 or62b5 or62c1 or62c2 or62c4 or62c6 or63b1 or64a1 or64b1 or64b3 or64b4 or64d1 or64e1 or64f1 or64g2 or6at1 or70a11 or70a13 or70a14 or70a15 or70a16
or70a3 or70a4 or70a5 or70a7 or70b1 or71aq1 or71aq2 or71ar1 or71as1 or71as2 or71at1 or80a1 or80a11 or80a13 or80a2 or80a3 or80a4 or80a5 or80a6 or80a7 or80a8 or80a9 or90a1 or90b2 or90d2
or90d3 or90j1 or91a1 or92a2 or92a4 or92a7 or95a1 orai2 pkd1l3 pkd2 pkd2l1 plekhb1 pln1 plpp4 prf1.5 prf1.7 ptchd3a ptchd3b ptchd4 ptges ptgfrnb scarf1 serinc2 serinc2l serinc3
serinc4 serinc5 si:ch73-343g19.4 si:dkey-112m2.1 si:dkey-16n15.6 si:dkey-28b4.8 si:dkey-33i11.9 si:dkey-43k4.5 si:dkey-92k1.9 si:dkeyp-14d3.1 si:rp71-39b20.4 si:rp71-77l1.1 slc15a4 slc2a10 slc2a12 slc2a6 slc30a10 slc30a1a slc30a1b slc35g2a slc38a11 slc38a8a slc44a1a slc44a1b slc46a2
slc47a2.1 slc47a5 slc49a3 slc50a1 slc67a2 slc6a17 sorcs1 sorcs3a sorcs3b sorl1 sort1a sort1b spns3 suco syndig1l tap1 tap2a tap2t tm4sf1 tm4sf21a tm9sf4 tm9sf5 tmem132a tmem132e tmem151a
tmem151bb tmem178bb tmem184c tmem256 tmem276a tmem276b tom1 tom1l2a zgc:163022 zgc:174356 zgc:194312 znrf1

Genes annotated directly: located in, ISS; IEA (27):
nmt2, tmem258, gnb5a, pi4k2a, dlg2, axin1, tmub1, grk7b, svep1, gnb5b, inppl1b, atp6v0d1, slc44a4, rps8a, marc1, rgs8, sigmar1, inppl1a, rab4a, boka, grk7a, tapt1b, dctn2, tab2, meak7,
pef1, selenbp1

Genes annotated directly: is active in, IBA (109):
astn1, gltpa, flvcr2a, ocrl, golt1ba, mboat2b, agap2, dnm1l, eppk1, mtmr10, cptp, ppp1r21, spns2, sh3glb2b, sbf1, plekha8, si:ch73-196i15.3, nbeal2, aldh3b4, st3gal1l, acsl5, neu3.5, tmem177, zgc:63569, mtmr12,
lmbrd2b, g6pc1a.1, tmem39b, bbs2, pi4kb, ccpg1, vps51, stambpl1, synj1, myo5b, rnf5, parp6b, gltpd2a, vstm4b, cert1a, fads6, si:dkey-251i10.2, itprip, znrf2b, inpp5b, orai1b, plpp6, si:cabz01007794.1, pfklb, stbd1,
mtmr11, mtmr2, tmem209, si:dkeyp-82a1.6, fads2, apol1, si:ch211-210c8.6, bag4, st3gal1, myo5ab, myo5c, g6pc3, slc38a7, si:ch73-14h1.2, g6pc1a.2, osbpl5, spns1, tiam2b, gltpd2b, apold1b, abhd6a, cyb5d2, sh3glb1a, slc45a4b, tmem127,
akap13b, osbpl11, upk3b, tgfbrap1, mboat2a, flvcr1, mboat7, trabd2a, rcc2, evpla, apol, cant1b, mboat1, st3gal2, pnpla8, sh3gl1b, sbf2, si:ch211-76l23.7, aldh3a2b, arhgap45a, gigyf2, vps39, arhgap45b, ergic2, gsdmea,
vmp1, porcn, abhd6b, bbs9, entpd4, golim4b, sgtb, elapor2b, tmem151ba

Genes annotated directly: located in, ISS (13):
plcd3a, glmp, abhd12, borcs5, snap25a, hmgcll1, emc10, mmgt1, emc7b, snap25b, cybrd1, slc25a24, emc4

Genes annotated directly: located in, IEA; ISS (8):
- c1galt1la (core 1 synthase, glycoprotein-N-acetylgalactosamine 3-beta-galactosyltransferase 1, like a)
- tenm4 (teneurin transmembrane protein 4)
- c1galt1lb (core 1 synthase, glycoprotein-N-acetylgalactosamine 3-beta-galactosyltransferase 1, like b)
- emc3 (ER membrane protein complex subunit 3)
- emc6 (ER membrane protein complex subunit 6)
- tenm3 (teneurin transmembrane protein 3)
- kdelr2a (KDEL endoplasmic reticulum protein retention receptor 2a)
- paqr5b (progestin and adipoQ receptor family member Vb)

Identifier: GO:0016020
Parent terms: is a cellular anatomical structure
Child terms with annotated genes: annulate lamellae (1); plasma membrane (3171); clathrin-coated pit (41); outer membrane (96); extrinsic component of membrane (80); organelle membrane (1728); phagophore assembly site membrane (12); nuclear outer membrane-endoplasmic reticulum membrane network (592); coated membrane (41); side of membrane (152); plasma membrane region (544); membrane protein complex (590); membrane microdomain (56)
